ZNF783 (zinc finger protein 783)
Homo sapiens, ChEA3 tissue library, innate immunity

Content: genes co-expressed with the factor in samples of this tissue

Co-expressed genes (300):
AHSA2P NSUN5P1 ING5 DDX42 FOXK2 IL11RA DDX17 ABCA2 TCF3 ZNF337 EIF4ENIF1 SF1 ZNF512B LUC7L3 PCNT GRIN1 DGCR8 SGSM2 CCNL2 HYI CCDC85C KRI1 FBXO31 HAPSTR1 SRSF5
SRRM2 PNISR CROCC SECISBP2 PKD1 NKTR KAT2A CREBZF LENG8 BRF1 SLC4A3 DIDO1 ARGLU1 NPIPA1 CHML CUX2 GATD1 NAA40 OR13E1P PAQR6 KDM4B ZNF33A SRSF8 UBE2O ZBTB26
UBE2G2 HNRNPA0 PTPRS HNRNPH1 AJM1 DMTF1 PACS2 GOLGA8A ILF3 ZDHHC17 MDN1 RBM6 PHC1 TUBGCP6 GID8 ZXDB PJVK PATZ1 CELF2 KMT5B HECTD4 AC138969.4 SUGP2 SLC25A36 CSNK1E
MTA1 ANKRD11 AKAP1 SBF1 ZBTB18 SLC35E2B AJAP1 GOLGA8B CIRBP GOLGA3 SFPQ PNN PKD1P6 PELP1 SS18L1 MSL2 FOXK1 CDK10 RAI1 OBSCN NUMA1 HNRNPU KIRREL3 LCNL1 TIAL1
PABPN1 YPEL1 EEF1A1 ZNF326 SETBP1 LIG3 PPP1R9B PAIP2B CDC16 ASXL1 NSMF PRRC2B USP43 UPF3A HNRNPA3 CCDC14 RBM25 MPRIP RABL2A RBM33 KLHDC4 UBTF AFF3 PBX2 DENND5B
ZBED4 ZRANB2 SREK1 LRP8 SURF6 ZFTA MRPS31P5 SETD5 ZMYND19 KCNK10 LSM14B PLEKHJ1 ARID1B SNRNP70 ROBO3 HNRNPDL TNPO2 CCER2 COL26A1 DDX5 PTK7 KIF21B RAB11FIP3 TMEM8B CHD3
BTAF1 SLC71A3P DIPK1B INTS3 TOMM20 RAB40B ZNF154 OGT PRPF40B ADD1 ZNF445 DACT1 ZNF12 METTL3 SFSWAP USP7 PDXP ASPNAT AGAP2 PHF10 AKT1 IRF2BP2 ADGRL1 MATCAP1 FLNB
BCR SRSF10 UBQLN4 GSE1 KCNH8 HNRNPD PABPC1 SOX4 ATXN7L3B VARS2 MOB1B ASB1 NOP53 DIP2A PKD1P1 TRIM44 SMARCC1 WDR82 RCCD1 HNRNPR RGS7 EEF2 LMNB2 GTF3C4 ACAP3
PHF2 EPHB1 LDLRAD4 ELP2 RP11-1212A22.4 CDHR5 CARMIL2 SMARCA4 PCBP2 SOCS7 GPSM1 PNMA3 SPRN CH17-5A7.1 KAT6B PPFIA4 MTCL2 ZNF117 PDCD7 MMP24 CLSTN1 ITM2C CIZ1 MSI2 NSD2
ADAM22 SNRNP200 PCGF3 LRRC1 SENP6 ADGRA3 ANP32A TTLL3 LAMA5 RPL7L1 TBC1D24 ANKRD12 PHC3 LUC7L2 HNRNPA1 RALGPS1 DNHD1 MBTD1 TMEM201 OGA C8orf33 DCTN5 ATP8A1 MAMDC4 PHF14
HP1BP3 JPT2 PLXNA3 ZBTB12 BOD1L1 EEF1G CASC3 SCRIB KDM1A TAF1 MED28 IQCE ZNF558 HNRNPUL1 RPL11 LRRN2 SMARCC2 GSPT2 TARBP1 ARHGEF7 ZNF48 ZNF395 WDR6 GNAZ SET
CHST10 RPS8 GOLGA6L9 RIMKLB BCL7A MAP1A CCDC183 TCERG1 IGSF3 NAP1L1 CELF1 RBM12 ENC1 KDM3A RP11-1212A22.1 ALKBH8 NSD3 NPR2 CACNA1C SH2B1 SMIM11 BAIAP3 KLF12 VAMP2 TOP2B
